Organism: Homo sapiens
Source: Harmonizome dataset GO Biological Process Annotations 2023
Set type: biological process
Association: gene-biological process associations from curated gene annotations
Measurement: association by literature curation

Genes (7):
AGT, EMILIN1, NOTCH1, RGCC, SMAD3, TGFB1, TIE1

Gene list: regulation of extracellular matrix assembly
Any process that modulates the frequency, rate or extent of extracellular matrix assembly. (Gene Ontology, GO_1901201)
Link: http://amigo.geneontology.org/amigo/term/GO_1901201
